sympathetic neuron axon guidance
Macaca mulatta, Gene Ontology annotations

The chemotaxis process that directs the migration of a sympathetic neuron axon growth cone to a specific target site in response to a combination of attractive and repulsive cues.

Identifier: GO:0097492
Synonyms: sympathetic neuron axon pathfinding
Parent terms: is a axon guidance
Aspect: biological process
Evidence codes: IEA electronic annotation

Genes annotated directly: involved in, IEA (4):
- EDN1 (endothelin 1)
- PLXNA4 (plexin A4)
- ECE1 (endothelin converting enzyme 1)
- EDNRA (endothelin receptor type A)
